GO term: protein stabilization
Species: Schizosaccharomyces pombe
Database: Gene Ontology annotations
Description: Any process involved in maintaining the structure and integrity of a protein and preventing it from degradation or aggregation.
Identifier: GO:0050821
Synonyms: positive regulation of protein stability; protein stabilisation
Parent terms: is a regulation of protein stability
Aspect: biological process
Evidence codes: IBA biological aspect of ancestor

Genes annotated directly: involved in, IBA (5):
bag101 bag102 cdc37 csn1 hsp90
